Organism: Mus musculus
Source: Rat Genome Database disease ontology annotations (part 3 of 3)
Further genes annotated only to more specific terms: 533
Evidence codes: IAGP association of genotype and phenotype; IEP expression pattern; ISO sequence orthology

Genes annotated directly, continued:
- Cinp (cyclin dependent kinase 2 interacting protein): ISO from ClinVar PMID:26539891
- Frmpd4: ISO from ClinVar PMID:25741868
- Grik2 (glutamate receptor, ionotropic, kainate 2 (beta 2)): ISO from ClinVar PMID:25741868
- Cyb5r3: ISO from ClinVar; ISO from ClinVar PMID:30167849
- Smn1: ISO from ClinVar PMID:25741868
- Ikzf1: ISO from ClinVar PMID:25741868
- Pkp2: ISO from ClinVar PMID:15489853
- Dhx16: ISO from ClinVar PMID:37664979
- Arid1a: ISO from ClinVar PMID:25168959
- Dync2h1: ISO from ClinVar PMID:22499340; ISO from ClinVar PMID:25741868
- Neurl4: ISO from ClinVar PMID:25741868
- Ptrhd1: ISO from ClinVar PMID:25741868
- Kcnt2: ISO from ClinVar PMID:25741868
- Pgap1: ISO from ClinVar PMID:25741868
- Ep300: ISO from ClinVar PMID:10700188; ISO from ClinVar PMID:15706485; ISO from ClinVar PMID:25741868
- Dchs1: ISO from ClinVar PMID:25741868
- Trpm1: ISO from ClinVar PMID:25741868
- Alms1: ISO from ClinVar PMID:11941369
- Pacs2: ISO from ClinVar PMID:17576681
- Trappc4: ISO from ClinVar PMID:25741868
- Shank1 (SH3 and multiple ankyrin repeat domains 1): ISO from ClinVar PMID:25741868
- Ebp: ISO from ClinVar PMID:25741868
- Kcng2: ISO from ClinVar PMID:25741868
- Sema3e: ISO from ClinVar PMID:25741868
- Far1: ISO from ClinVar PMID:25741868
- Lrrc7: ISO from ClinVar PMID:25741868
- Spred1: ISO from ClinVar PMID:19920235
- Zcchc8: ISO from CTD PMID:21937992
- Reln: ISO from ClinVar PMID:25741868
- Cradd: ISO from ClinVar PMID:25741868
- Eef1a2: ISO from ClinVar PMID:18414213
- Med13l: ISO from CTD PMID:21937992; ISO from ClinVar PMID:25167861
- Fto: ISO from ClinVar PMID:28492532
- Mir101a: ISO from ClinVar PMID:25741868
- Smarcal1: ISO from ClinVar PMID:11799392
- Tmem135: ISO from CTD PMID:21937992
- Cacna1d: ISO from ClinVar PMID:17576681
- Usp48: ISO from ClinVar PMID:25741868
- Mpdu1: ISO from ClinVar PMID:25741868
- Rai1: ISO from CTD PMID:19752160; ISO from ClinVar PMID:25167861
- Gprasp2: IAGP from MouseDO
- Col18a1: ISO from CTD PMID:21937992; ISO from ClinVar PMID:28492532
- Pten: ISO from ClinVar PMID:10076877; ISO from ClinVar PMID:10555148; ISO from CTD PMID:11496368
- Mau2: ISO from ClinVar PMID:25741868
- Stag2: ISO from ClinVar PMID:25741868
- Nprl3: ISO from ClinVar PMID:25741868
- Med23: ISO from ClinVar PMID:25741868
- Pik3r2: ISO from ClinVar PMID:16357568; ISO from ClinVar PMID:25741868
- Cul3: ISO from ClinVar PMID:25741868
- Actl6a: ISO from ClinVar PMID:25741868
- Jakmip1: ISO from ClinVar PMID:25741868
- Gpi1: ISO PMID:9856489
- Ids: ISO from ClinVar PMID:10215411
- Tsen34: ISO from CTD PMID:18711368
- Gabrg2: ISO from ClinVar PMID:22539854
- Xpo1 (exportin 1): ISO from ClinVar PMID:25741868
- Echs1: ISO from ClinVar PMID:25741868
- Rps6ka3: ISO from ClinVar PMID:10094187; ISO PMID:10319851; ISO PMID:8955270
- Fgfr2: ISO from ClinVar PMID:10067911; ISO from ClinVar PMID:10076886; ISO from CTD PMID:16465081
- Epb41l1: ISO from ClinVar PMID:25741868
- Kdm5a: ISO from CTD PMID:21937992; ISO from ClinVar PMID:25741868
- Erf (Ets2 repressor factor): ISO from ClinVar PMID:23354439; ISO from ClinVar PMID:25741868
- Ctcf: ISO from ClinVar PMID:23746550
- Cdk5rap2: ISO from ClinVar PMID:25741868
- Ahi1: ISO from ClinVar PMID:16453322; ISO from CTD PMID:21937992
- Cyp21a1: ISO from ClinVar PMID:12213891
- Foxp2: ISO from ClinVar PMID:25741868
- Sbds: ISO from ClinVar PMID:12496757
- Stag1: ISO from ClinVar PMID:25741868; ISO from CTD PMID:28191889
- Gtpbp3: ISO from ClinVar; ISO from ClinVar PMID:25434004
- Uroc1: ISO from CTD PMID:19304569
- Col11a1: ISO from ClinVar PMID:16199547
- Nfatc1: ISO from ClinVar PMID:25741868
- Pigt: ISO from ClinVar PMID:24906948
- Hdac8: ISO from ClinVar PMID:21320778
- Actb: ISO from ClinVar PMID:22366783
- Cit: ISO from ClinVar PMID:25741868
- Smad4: ISO from ClinVar PMID:11977156
- Med27: ISO from ClinVar PMID:25741868
- Alg1 (ALG1 chitobiosyldiphosphodolichol beta-mannosyltransferase): ISO from ClinVar PMID:25741868
- Cux2: ISO from ClinVar PMID:25741868
- Arvcf: ISO from ClinVar PMID:25741868
- Pmm2: ISO from ClinVar PMID:10801058; ISO from ClinVar PMID:15844218; ISO from CTD PMID:21937992
- Pomc: ISO from ClinVar PMID:28492532
- Camk2b: ISO from ClinVar PMID:25741868
- Sos1: ISO from ClinVar PMID:17143282
- Mbtps2: ISO from ClinVar PMID:25741868
- Pafah1b1: ISO from ClinVar PMID:11115846
- Scarb2: ISO from ClinVar PMID:25741868
- Zbtb20: ISO from ClinVar PMID:25017102
- Srd5a3: ISO from CTD PMID:21937992; ISO from ClinVar PMID:21937992
- Apc: ISO from CTD PMID:8071957
- Nt5c2: ISO from ClinVar PMID:24482476
- Mtor: ISO from ClinVar PMID:23636326
- Fgf13: IAGP from MouseDO
- Ubr7: ISO from ClinVar; ISO from CTD PMID:21937992
- Ext1: ISO from ClinVar PMID:10713884
- St3gal3: ISO from ClinVar PMID:25741868
- Mboat7: ISO from ClinVar PMID:25741868
- Setd1a: ISO from ClinVar PMID:25741868
- Dpyd: ISO from ClinVar PMID:10071185
- Cask: ISO from ClinVar PMID:18414213
- Fat1: ISO from ClinVar PMID:25741868
- Adgrb1 (adhesion G protein-coupled receptor B1): ISO from ClinVar PMID:25741868
- Stard9: ISO from ClinVar PMID:25741868
- Ocrl: ISO from ClinVar PMID:21031565
- Gan: ISO from ClinVar; ISO from ClinVar PMID:30167849
- Polr3a: ISO from ClinVar PMID:25741868
- Kif1a: ISO from ClinVar PMID:21376300; ISO from ClinVar PMID:25265257
- Actr2: ISO from ClinVar PMID:25741868
- 1600014C10Rik (RIKEN cDNA 1600014C10 gene): ISO from ClinVar PMID:25741868
- Dcbld1: ISO from ClinVar PMID:24824130
- Cstb: ISO from ClinVar PMID:15329070
- Bckdk: ISO from ClinVar PMID:25741868
- Mea1: ISO from ClinVar PMID:18414213
- Cep85l: ISO from ClinVar PMID:25741868
- Ube3b: ISO from ClinVar PMID:23687348
- Fas: ISO from ClinVar PMID:28492532
- Map1b: ISO from ClinVar PMID:25741868
- Man2b1: ISO from ClinVar PMID:15035660
- Tusc3: ISO from ClinVar PMID:18455129; ISO from ClinVar PMID:25741868; ISO from ClinVar PMID:28492532
- Qars1: ISO from ClinVar PMID:28492532
- Ptchd1: ISO from CTD PMID:20844286; ISO from ClinVar PMID:25741868
- Braf: ISO from ClinVar PMID:11313766
- Sncb: ISO from ClinVar PMID:15365127
- Npr2: ISO from ClinVar PMID:25741868
- Tgfbi: ISO from ClinVar PMID:11923233
- Nf1: ISO from ClinVar PMID:10677298; ISO from ClinVar PMID:12807981; ISO from CTD PMID:21236316
- Slc22a5: ISO from ClinVar PMID:23430869
- Zkscan1: ISO from ClinVar PMID:25741868
- Brpf1: ISO from ClinVar PMID:25741868
- Taok1: ISO from ClinVar PMID:25741868
- Gria3: ISO from ClinVar PMID:25741868
- Dmap1: ISO from ClinVar PMID:25741868
- Mmachc: ISO from ClinVar PMID:16311595
- Gdf11: ISO from ClinVar PMID:25741868
- Cog6: ISO from ClinVar PMID:23606727
- Epha7: ISO from ClinVar PMID:15996548
- Ascc3: ISO from CTD PMID:21937992
- Cwc27: ISO from ClinVar PMID:25741868
- Alg6 (ALG6 alpha-1,3-glucosyltransferase): ISO from ClinVar PMID:25741868
- Zfp335: ISO from ClinVar PMID:25741868
- Lhx2: ISO from ClinVar PMID:25741868
- Ntrk2: ISO from ClinVar PMID:25741868
- Sf3b1: ISO from ClinVar PMID:25741868
- Nsd1: ISO from ClinVar PMID:12464997; ISO from CTD PMID:12807965
- Nudt2: ISO from ClinVar PMID:25741868
- Dync1h1: ISO from ClinVar PMID:18466635; ISO from CTD PMID:21076407; ISO from ClinVar PMID:23603762
- Chd5: ISO from ClinVar PMID:25741868
- Dcc (DCC netrin 1 receptor): ISO from CTD PMID:28250456
- Elac2: ISO from ClinVar PMID:28492532
- Tcf4: ISO from ClinVar PMID:12032737; ISO from ClinVar PMID:18728071
- Tpp1 (tripeptidyl peptidase I): ISO from ClinVar PMID:10330339; ISO from ClinVar PMID:25741868
- Polr3b: ISO from CTD PMID:21937992; ISO from ClinVar PMID:25741868
- Nlgn3: ISO from ClinVar PMID:25167861
- Psph: ISO from ClinVar PMID:14673469
- Smarcb1 (SWI/SNF related BAF chromatin remodeling complex subunit B1): ISO from ClinVar PMID:23906836
- Tbr1: ISO from ClinVar PMID:25741868
- Tmem67: ISO from ClinVar PMID:18414213
- Aldh4a1: ISO from ClinVar PMID:25741868
- Ppm1d (protein phosphatase 1D magnesium-dependent, delta isoform): ISO from ClinVar PMID:25741868
- Rusc2: ISO from ClinVar PMID:25741868
- Prkcz: ISO from ClinVar PMID:25741868
- Pomt1: ISO from ClinVar PMID:17878207
- Tmco1: ISO from CTD PMID:20018682; ISO from ClinVar PMID:25741868
- Myh14: ISO from ClinVar PMID:25741868
- Mitf: ISO from ClinVar PMID:10578055
- Dnmt3a: ISO from CTD PMID:24614070; ISO from ClinVar PMID:25741868
- Nfib: ISO from ClinVar PMID:25741868
- Sp9: ISO from ClinVar PMID:25741868
- Sox11: ISO from ClinVar PMID:25741868
- Atp6v1b2: ISO from ClinVar PMID:25741868
- Iqsec2: ISO from ClinVar PMID:20473311
- Dnm1l: ISO from ClinVar PMID:20696759
- Tspan7: ISO from ClinVar PMID:25741868
- Arfgef1: ISO from ClinVar PMID:25741868
- Folr1: ISO from CTD PMID:21937992
- Slc4a10: ISO from CTD PMID:18413482
- Ugp2: ISO from ClinVar PMID:25741868
- Trmt1: ISO from CTD PMID:21937992; ISO from ClinVar PMID:21937992
- Asxl3: ISO from ClinVar PMID:25741868
- Metap1: ISO from ClinVar PMID:32764695
- Adcy5: ISO from ClinVar PMID:11310626
- Kcna3: ISO from ClinVar PMID:25741868
- Ampd2: ISO from ClinVar PMID:25741868
- H1f4 (H1.4 linker histone, cluster member): ISO from ClinVar PMID:25741868
- Gli2: ISO from ClinVar PMID:25741868
- Bicra: ISO from ClinVar PMID:25741868
- Cfap96 (cilia and flagella associated protein 96): ISO from ClinVar PMID:12750988; ISO from ClinVar PMID:25741868
- Qrich1: ISO from ClinVar PMID:25741868
- Vps4a: ISO from ClinVar PMID:25741868
- Atm: ISO from ClinVar PMID:11889466
- Trio: ISO from ClinVar PMID:25741868
- Ndufs6: ISO from ClinVar PMID:25741868
- Nr2f1: ISO from ClinVar PMID:25741868
- Snx14: ISO from ClinVar PMID:25439728; ISO from CTD PMID:25848753
- Ahdc1: ISO from ClinVar PMID:24791903
- Pabpc1: ISO from ClinVar PMID:25741868
- Hbb-b1: ISO from ClinVar PMID:11830454
- Lgi1 (leucine-rich repeat LGI family, member 1): ISO from ClinVar PMID:25741868
- Setd5: ISO from ClinVar PMID:16757948; ISO from ClinVar PMID:24680889
- Slc6a8: ISO from ClinVar PMID:15154114 | susceptibility, ISO PMID:11898126
- Chl1: ISO from CTD PMID:12812975
- Lrp5: ISO from ClinVar PMID:25741868
- Prkra: ISO from CTD PMID:21937992
- Cnksr2 (connector enhancer of kinase suppressor of Ras 2): ISO from ClinVar PMID:25741868
- Kansl1: ISO from ClinVar PMID:20301783; ISO from CTD PMID:22544363; ISO from ClinVar PMID:25741868
- Camk2d: ISO from ClinVar PMID:25741868
- L1cam: ISO from ClinVar PMID:10797421
- Gatad2b: ISO from ClinVar PMID:23033978
- Zfp711: ISO from ClinVar PMID:25741868
- Naxd: ISO from ClinVar PMID:25741868
- Gdi1 (GDP dissociation inhibitor 1): ISO from ClinVar PMID:25741868
- Atp9a: ISO from ClinVar PMID:25741868
- Cic: ISO from CTD PMID:21076407; ISO from ClinVar PMID:25741868
- mt-Cytb: ISO from ClinVar PMID:10502593
- Slc25a12: ISO from ClinVar PMID:17576681
- Ambn: ISO from ClinVar PMID:25741868
- Myo18b: ISO from ClinVar PMID:28492532
- Pum1: ISO from ClinVar PMID:25741868
- Brsk2 (BR serine/threonine kinase 2): ISO from ClinVar PMID:25741868
- Dbh: IEP PMID:18823370
- Ank2 (ankyrin 2, brain): ISO from ClinVar PMID:23396983
- Rere: ISO from ClinVar PMID:25741868
- Hprt1: ISO from ClinVar PMID:25741868
- Fgd1: ISO from ClinVar PMID:21739585
- Slc16a2: ISO PMID:15980113; ISO from ClinVar PMID:20083155
- Itpr1: ISO from ClinVar PMID:12824425; ISO from ClinVar PMID:21367767
- Nde1: ISO from ClinVar PMID:25741868
- Ino80: ISO from ClinVar PMID:25741868
- Pnkd: ISO from ClinVar PMID:28492532
- Casp2: ISO from CTD PMID:21937992
- Clcn2: ISO from ClinVar PMID:25741868
- Vps13b: ISO from ClinVar PMID:12730828
- Crebbp: ISO from ClinVar PMID:16199547
- Rac3: ISO from ClinVar PMID:25741868
- Bmp4: ISO from ClinVar PMID:25741868
- Pnpla8: ISO from ClinVar PMID:25741868
- Ryr2: ISO from ClinVar PMID:25741868
- Disc1: ISO from CTD PMID:20002455
- Itgb3bp: ISO from ClinVar PMID:25741868
- Zmym2: ISO from ClinVar PMID:25741868; ISO from CTD PMID:28191889
- Pdhx: ISO from CTD PMID:21937992
- Zfp469: ISO from ClinVar PMID:25741868
- Cacna1g: ISO from ClinVar; ISO from CTD PMID:21937992
- Kctd7: ISO from ClinVar PMID:25060828
- Clcn1: ISO from ClinVar PMID:17932099
- Arf6: ISO from ClinVar PMID:25741868
- Tnni2: ISO from ClinVar PMID:25741868
- Prickle2: ISO from ClinVar PMID:25741868
- Svbp: ISO from ClinVar PMID:25741868
- Dlg3: ISO from ClinVar PMID:25741868
- Zmiz1: ISO from ClinVar PMID:25741868
- Csmd1: ISO from ClinVar PMID:25741868
- Cog8: ISO from ClinVar PMID:25741868
- Kdm4b: ISO from ClinVar PMID:25741868
- Alg13: ISO from ClinVar PMID:23033978; ISO from ClinVar PMID:25741868
- Cyp2u1: ISO from ClinVar PMID:23176821
- Dennd5b: ISO from ClinVar PMID:25741868
- Chd4: ISO from ClinVar PMID:17576681
- Taf2: ISO from CTD PMID:21937992
- Kcnma1: ISO from ClinVar PMID:25741868
- Drd4: ISO PMID:22366260
- Actl6b: ISO from ClinVar PMID:25741868
- Adar: ISO from ClinVar PMID:19060901; ISO from ClinVar PMID:25741868
- Kpna7 (karyopherin subunit alpha 7): ISO from ClinVar PMID:24088041
- Kcnq3 (potassium voltage-gated channel, subfamily Q, member 3): ISO from ClinVar PMID:18354422; ISO from ClinVar PMID:18625963
- Cpap: ISO from ClinVar PMID:15793586
- Tert: ISO from ClinVar PMID:21483807
- Ass1: ISO from ClinVar PMID:35433176
- Camta1 (calmodulin binding transcription activator 1): ISO from ClinVar PMID:25741868
- Cacna1b: ISO from ClinVar PMID:25741868
- Rlim: ISO from ClinVar PMID:25741868
- Ankrd11: ISO from ClinVar PMID:17576681; ISO from ClinVar PMID:18414213
- Sacs (sacsin): ISO from ClinVar PMID:25741868
- Etfdh (electron transferring flavoprotein, dehydrogenase): ISO from ClinVar PMID:19758981
- Ranbp2: ISO from ClinVar PMID:25741868
- Yy1 (YY1 transcription factor): ISO from CTD PMID:21076407; ISO from ClinVar PMID:25741868
- Nfia: ISO from ClinVar PMID:25741868
- Hoxa1: ISO from ClinVar PMID:25741868
- Rhobtb2: ISO from ClinVar PMID:25741868
- L2hgdh: ISO from CTD PMID:21937992
- Myh9: ISO from ClinVar PMID:25741868
- Get4: ISO from ClinVar PMID:32395830
- Nmnat1: ISO from ClinVar PMID:20301475
- Stra6: ISO from CTD PMID:17273977
- Stil: ISO from ClinVar PMID:25741868
- Naa15 (N(alpha)-acetyltransferase 15, NatA auxiliary subunit): ISO from ClinVar PMID:25741868; ISO from CTD PMID:28191889
- Arl14ep: ISO from CTD PMID:21937992
- Ryr3: ISO from ClinVar PMID:10664581
- Vip (vasoactive intestinal polypeptide): ISO from CTD PMID:11357950
- Wfs1: ISO from ClinVar PMID:12955714
- Ryr1: ISO from ClinVar PMID:25658027
- Kcnd1: ISO from ClinVar PMID:25741868
- Sox5: ISO from ClinVar PMID:25741868
- Rac1: ISO from ClinVar PMID:25741868
- Ccna2: ISO from CTD PMID:21937992
- Atg4c: ISO from ClinVar PMID:25741868
- Prkar1a: ISO from ClinVar PMID:21651393
- Ccbe1: ISO from CTD PMID:19935664
- Zc4h2: ISO from ClinVar PMID:25741868
- Lmbrd2: ISO from ClinVar PMID:25741868
- Cps1: ISO from ClinVar PMID:25741868
- Kat6a: ISO from ClinVar PMID:25728777
- Grcc10: ISO from CTD PMID:21937992; ISO from ClinVar PMID:25741868
- Vwf: ISO from ClinVar PMID:12649144
- Kmt2d: ISO from ClinVar PMID:18414213; ISO from ClinVar PMID:21280141
- Efhc1: ISO from ClinVar PMID:25741868
- Atp7a: ISO from ClinVar PMID:25741868
- Ubr5: ISO from ClinVar PMID:23029623
- Pcdh19: ISO from ClinVar PMID:25741868
- Il23r: ISO from ClinVar PMID:25741868
- Pqbp1 (polyglutamine binding protein 1): ISO from ClinVar PMID:21267006; ISO from ClinVar PMID:25167861
- Tbl1xr1: ISO from ClinVar PMID:25741868
- Tmem147: ISO from ClinVar PMID:25741868
- Ank3: ISO from ClinVar PMID:25741868
- Ptch1: ISO from ClinVar PMID:25637381
- Alx4: ISO from ClinVar PMID:19692347
- Auts2 (autism susceptibility candidate 2): ISO from ClinVar PMID:23332918
- Slc25a46 (solute carrier family 25, member 46): ISO from ClinVar PMID:25741868
- Cacna1h: ISO from ClinVar PMID:25741868
- Arsa: ISO from ClinVar PMID:11777924
- Prkcg: ISO from CTD PMID:21937992
- Pidd1: ISO from ClinVar PMID:25741868
- Nubpl: ISO from ClinVar PMID:20818383
- Als2: ISO from ClinVar PMID:25741868
- Slc45a2 (solute carrier family 45, member 2): ISO from ClinVar PMID:14961451
- Dmd: ISO PMID:23900271
- Bcor: ISO from ClinVar PMID:25741868
- Kcnj10: ISO from ClinVar PMID:21458570
- Idh2: ISO from ClinVar PMID:20171147
- Huwe1: ISO from ClinVar PMID:16700052; ISO from ClinVar PMID:25741868
- Lamb1: ISO from ClinVar PMID:25741868
- Tti2: ISO from ClinVar; ISO from CTD PMID:21937992; ISO from ClinVar PMID:31290144
- Kat6b: ISO from ClinVar PMID:25741868
- Slc6a20b (solute carrier family 6 (neurotransmitter transporter), member 20B): ISO from ClinVar; ISO from ClinVar PMID:25741868
- Sqstm1: ISO from ClinVar PMID:25741868
- Med14: ISO from ClinVar PMID:25741868
- Galc: ISO from ClinVar PMID:25741868
- Trpm3: ISO from ClinVar PMID:25741868
- Loxhd1: ISO from ClinVar PMID:24033266

Genes annotated directly: ISO from ClinVar (179):
Adcy2, Adgrv1, Agmo, Agpat3, Ahctf1, Akap6, Akna, Akt3, Aqp4, Arhgap31, Atp10b, Atpaf2, AW554918, Bcl11b, Bdp1, Bfsp2, Bod1, Brd4, Btbd9, Cacng7, Capn1, Carnmt1, Casp4, Cat, Cd3d,
Cdk16, Cdon, Cep41, Chrnb1, Clip1, Cnnm2, Cntn4, Csde1, Ctnnd2, Cwf19l1, Ddx10, Ddx54, Dip2b, Dnajc28, Dnajc5, Dnhd1, Dnm1, Dock3, Dohh, Drd2, Dsc3, Dscaml1, Eef2, Eif2s3x, Eif4a2,
Eif5a, Eprs1, Erbb4, Fgf11, Fhip2a, Fxr1, Gab1, Gabra2, Gal, Garnl3, Gch1, Ggcx, Gigyf1, Gk, Gm13889, Gnai1, Gpd1, Grm1, Gys2, Hepacam, Hmgb1, Hspd1, Ice2, Ints1, Iqgap1,
Ivd, Katnb1, Kcna1, Kcnd2, Kcnn2, Kidins220, Kif16b, Kif5c, Lamc1, Lemd3, Lrba, Lrp1b, Lyset, Macf1, Mafb, Map2, Mcoln1, Mdga2, Med16, Mid1, Mlycd, Mmp2, Ms4a10, Mtss2, Mybpc1,
Myocd, Naa30, Naga, Nckap1, Ncor1, Ndufb11, Nrxn3, Nxf1, Or4c3, Or5an9, Otud5, Pacsin3, Pax5, Pcnx2, Pcsk7, Pcx, Pde10a, Pdia3, Pdzd4, Pgap2, Pgk1, Phactr1, Phka1, Plec, Plscr3,
Pold4, Porcn, Prkd1, Prr12, Ptgr2, Ptpn4, Ptprt, Rab3gap1, Ralgapb, Rp1l1, Rph3a, Rpl10, Rubcn, Satb1, Scyl1, Sema5a, Sf3b4, Slc12a6, Slc1a4, Slc2a4, Slc35a2, Slc45a1, Slc6a19, Slitrk2, Slitrk3,
Sms, Snrnp200, Snx25, Sorbs1, Srgap2, Ssh3, Syncrip, Synj2, Taf1c, Taf9b, Tanc1, Tbrg1, Tcf12, Tcof1, Tmem63b, Tmem63c, Tnfrsf11a, Tnrc6c, Tpr, Trex2, Ube2a, Ulk4, Unc13a, Vrk2, Wasf1,
Washc5, Wnk2, Zdhhc16, Zic1

Shown not to apply (1):
- Cc2d2a : no association, ISO PMID:22023432

Disease: intellectual disability
A specific developmental disorder that involves significant limitations both in mental functioning and in adaptive behavior such as communicating, taking care of him or herself, and social skills.
Identifier: DOID:1059
Synonyms: idiocy; intellectual deficiency; INTELLECTUAL DEVELOPMENTAL DISORDER; Intellectual Development Disorder; intellectual development disorders; Intellectual Disabilities
Parent terms: is a specific developmental disorder; is a Neurobehavioral Manifestations; is a Neurodevelopmental Disorders
Child terms with annotated genes: muscular dystrophy-dystroglycanopathy type B1 (6); Birk-Barel syndrome (2); AGAT deficiency (1); deafness-dystonia-optic neuronopathy syndrome (2); Kahrizi syndrome (1); temtamy preaxial brachydactyly syndrome (1); syndromic intellectual disability (123); non-syndromic intellectual disability (41); spastic ataxia (58); cerebellar ataxia, impaired intellectual development, and dysequilibrium syndrome (4); nonprogressive cerebellar ataxia with mental retardation (6); Baraitser-Winter syndrome (2); Warburg micro syndrome (4); Van Maldergem syndrome (3); MASA syndrome (3); Simpson-Golabi-Behmel syndrome type 1 (5); Ohdo syndrome (4); autosomal dominant intellectual developmental disorder (166); autosomal recessive intellectual developmental disorder (124); hypoparathyroidism-retardation-dysmorphism syndrome (1); microcephaly with or without chorioretinopathy, lymphedema, or mental retardation (1); chromosome 15q13.3 microdeletion syndrome (3); chromosome 15q24 deletion syndrome (1); chromosome 17q11.2 deletion syndrome (2); SATB2-associated syndrome (2); Feingold syndrome (1); EAST syndrome (1); Mowat-Wilson syndrome (2); Pitt-Hopkins syndrome (4); Ritscher-Schinzel syndrome 2 (2); dicarboxylic aminoaciduria (1); cerebral cavernous malformation 2 (1); cerebral cavernous malformation 3 (1); Brunner syndrome (1); cleft lip-palate-ectodermal dysplasia syndrome (1); developmental and epileptic encephalopathy 9 (2); hypotonia-cystinuria syndrome (4); ZTTK syndrome (1); congenital disorder of deglycosylation 2 (1); CASGID syndrome (1); proximal renal tubular acidosis-ocular anomaly syndrome (1); Seckel syndrome 4 (1); autosomal recessive cutis laxa type III (2); brachycephaly, trichomegaly, and developmental delay (1); Yoon-Bellen neurodevelopmental syndrome (1); Parkinson's disease 25 (1); Schinzel-Giedion syndrome (1); chromosome 16p11.2 deletion syndrome, 593-kb (1); intellectual disability and myopathy syndrome (1); Guillouet-Gordon syndrome (1); autosomal recessive spinocerebellar ataxia 12 (1); multiple congenital anomalies-hypotonia-seizures syndrome 3 (1); Marinesco-Sjogren syndrome (2); mandibulofacial dysostosis, Guion-Almeida type (1); congenital muscular dystrophy with cataracts and intellectual disability (1); megalencephalic leukoencephalopathy with subcortical cysts 2B (1); spondyloepimetaphyseal dysplasia, Genevieve-type (1); Kleefstra syndrome (14); alopecia-mental retardation syndrome (3); mosaic variegated aneuploidy syndrome (7)
